Gene set: Mouse Motor Cortex-subclass-Pvalb+ GABAergic Neuron
Species: Mus musculus
Database: Enrichr library Azimuth 2023
Set type: marker genes of a cell type
Resource: https://azimuth.hubmapconsortium.org/

Genes (9):
- Abtb3 (ankyrin repeat and BTB domain containing 3)
- Cntnap5c (contactin associated protein-like 5C)
- Erbb4 (erb-b2 receptor tyrosine kinase 4)
- Il1rapl2 (interleukin 1 receptor accessory protein-like 2)
- Kcnh7 (potassium voltage-gated channel, subfamily H (eag-related), member 7)
- Lrrc4c (leucine rich repeat containing 4C)
- Pvalb (parvalbumin)
- Sox5 (SRY (sex determining region Y)-box 5)
- Tafa2 (TAFA chemokine like family member 2)
